# chloride channel activity (GO:0005254)

Organism: Caenorhabditis elegans
Source: WormEnrichr library GO Molecular Function AutoRIF Predicted zscore
Set type: genes predicted for the term from their co-expression with genes already linked to it

Genes (200):
ilcr-1, lim-9, npr-7, F10E7.9, unc-7, madd-4, mec-1, dop-5, gbb-2, pghm-1, unc-36, cho-1, ubc-17, unc-77, amt-3, ncx-4, H01G02.3, kin-29, unc-14, F19C6.3, unc-13, DH11.5, sul-2, arrd-17, unc-43,
inx-1, cha-1, lge-1, saeg-1, rab-3, cest-19, dop-3, pdf-1, hif-1, npr-2, H10E21.5, ida-1, klp-4, rhgf-1, clh-2, nanp-1, slo-2, daf-37, slo-1, flp-1, unc-9, dgk-1, pde-4, gpcp-1, nrx-1,
syd-1, unc-80, camt-1, F54G2.1, frm-3, eat-4, unc-25, T28D6.5, ckr-2, cpna-5, npr-16, tbc-16, sipa-1, prhg-1, dmsr-8, gnrr-4, snt-4, unc-58, daf-5, cah-6, jip-1, F54E4.3, nlp-8, Y54G2A.26, trk-1,
gpa-7, dlk-1, exp-2, unc-1, abts-3, C26D10.6, egl-8, tbc-8, snt-1, klu-1, aat-5, pde-3, gar-2, T28D6.4, aex-3, mpz-1, tax-6, kcnl-1, mgl-3, avr-14, nep-26, egl-21, unc-10, pde-1, egl-2,
kin-2, atln-2, flp-9, twk-2, sng-1, unc-17, K05F1.6, T12A7.2, rgs-6, glc-3, trp-2, rpy-1, dgk-3, ncs-2, nssp-70, tag-180, xbx-5, F54C9.7, kcc-2, clip-1, rbf-1, unc-41, lec-3, C03H5.6, unc-79,
cal-4, glr-5, tom-1, glb-25, plc-1, unc-2, ceh-18, marc-5, jnk-1, cab-1, unc-18, nep-21, ZK265.7, nlp-14, lgc-46, T13H5.1, dgk-5, dyn-1, unc-103, nlp-13, gar-1, F21D12.3, seb-3, kvs-3, mfsd-6,
npr-3, T07F12.4, jph-1, lgc-56, gbb-1, dop-2, srsy-2, sol-1, dop-1, shl-1, lev-10, tpa-1, tyra-3, pll-1, flp-18, nlp-18, twk-17, unc-104, lgc-50, lgc-39, aexr-3, ptl-1, ccb-1, frpr-9, nrsn-1,
dyc-1, sbt-1, F28E10.1, VM106R.1, pitp-1, kin-1, drn-1, nca-2, sue-1, acy-2, W05H12.1, F32B5.7, dmsr-1, pdfr-1, mgl-2, glb-24, cmk-1, qui-1, unc-64, rimb-1, nep-11, cdka-1, ZC581.9, frm-8, nhr-1
